# UFD1-NPL4 complex

Organism: Mus musculus
Source: Gene Ontology annotations
Aspect: cellular component
Evidence codes: IDA direct assay; IEA electronic annotation; ISO sequence orthology; ISS sequence or structural similarity

A dimeric protein complex that contains the co-factors for the ATPase VCP/p97 (Cdc48p in budding yeast). In mammals, this complex consists of UFD1L (UFD1) and NPLOC4 (NPL4). In budding yeast, the complex is a dimer of Ufd1p and Npl4p.

Genes annotated directly (2):
- Ufd1 (ubiquitin recognition factor in ER-associated degradation 1): part of, IDA PMID:10811609; ISO; IEA
- Nploc4 (NPL4 homolog, ubiquitin recognition factor): part of, ISS; ISO; IEA

Identifier: GO:0036501
Synonyms: Npl4p-Ufd1p complex; Ufd1-Npl4 binary complex; Ufd1-Npl4 cofactor complex; Ufd1/Npl4 complex; UFD1L-NPLOC4 complex
Parent terms: is a protein-containing complex; part of cytoplasm
